negative regulation of cell cycle (GO:0045786)
Homo sapiens, miEAA, GO Annotations indirect mature

microRNAs (636):
hsa-let-7a-5p, hsa-let-7b-5p, hsa-let-7c-5p, hsa-let-7d-5p, hsa-let-7i-5p, hsa-miR-1-3p, hsa-miR-1-5p, hsa-miR-100-3p, hsa-miR-100-5p, hsa-miR-103a-3p, hsa-miR-105-5p, hsa-miR-106a-5p, hsa-miR-106b-3p, hsa-miR-106b-5p, hsa-miR-107, hsa-miR-10b-5p, hsa-miR-1178-5p, hsa-miR-1179, hsa-miR-1182, hsa-miR-1205, hsa-miR-122-5p, hsa-miR-1224-5p, hsa-miR-1225-3p, hsa-miR-1228-3p, hsa-miR-1236-3p,
hsa-miR-1237-5p, hsa-miR-124-3p, hsa-miR-124-5p, hsa-miR-1246, hsa-miR-1247-3p, hsa-miR-1250-3p, hsa-miR-1252-3p, hsa-miR-1252-5p, hsa-miR-1258, hsa-miR-125a-3p, hsa-miR-125b-5p, hsa-miR-126-3p, hsa-miR-1266-3p, hsa-miR-1271-3p, hsa-miR-1273h-5p, hsa-miR-1275, hsa-miR-1277-5p, hsa-miR-128-3p, hsa-miR-1283, hsa-miR-129-2-3p, hsa-miR-129-5p, hsa-miR-1296-3p, hsa-miR-1297, hsa-miR-1298-5p, hsa-miR-1301-3p,
hsa-miR-1303, hsa-miR-1304-3p, hsa-miR-130a-3p, hsa-miR-130b-3p, hsa-miR-132-3p, hsa-miR-133a-5p, hsa-miR-133b, hsa-miR-1343-3p, hsa-miR-1343-5p, hsa-miR-135a-3p, hsa-miR-137-3p, hsa-miR-138-5p, hsa-miR-140-3p, hsa-miR-141-3p, hsa-miR-142-5p, hsa-miR-143-3p, hsa-miR-144-3p, hsa-miR-145-5p, hsa-miR-146a-5p, hsa-miR-1470, hsa-miR-147a, hsa-miR-148a-3p, hsa-miR-148b-3p, hsa-miR-149-3p, hsa-miR-149-5p,
hsa-miR-153-5p, hsa-miR-155-3p, hsa-miR-155-5p, hsa-miR-15a-5p, hsa-miR-15b-5p, hsa-miR-16-5p, hsa-miR-17-5p, hsa-miR-181a-5p, hsa-miR-181b-5p, hsa-miR-181c-5p, hsa-miR-182-5p, hsa-miR-183-3p, hsa-miR-185-5p, hsa-miR-186-5p, hsa-miR-187-5p, hsa-miR-18a-3p, hsa-miR-1908-5p, hsa-miR-190a-3p, hsa-miR-191-5p, hsa-miR-192-5p, hsa-miR-193b-3p, hsa-miR-193b-5p, hsa-miR-194-3p, hsa-miR-195-3p, hsa-miR-195-5p,
hsa-miR-196a-5p, hsa-miR-196b-3p, hsa-miR-197-3p, hsa-miR-1972, hsa-miR-1976, hsa-miR-199a-5p, hsa-miR-199b-5p, hsa-miR-19a-3p, hsa-miR-19b-3p, hsa-miR-200a-3p, hsa-miR-200a-5p, hsa-miR-200b-5p, hsa-miR-200c-3p, hsa-miR-203a-3p, hsa-miR-203a-5p, hsa-miR-204-5p, hsa-miR-205-5p, hsa-miR-2053, hsa-miR-2054, hsa-miR-20a-5p, hsa-miR-20b-3p, hsa-miR-20b-5p, hsa-miR-21-3p, hsa-miR-21-5p, hsa-miR-211-5p,
hsa-miR-2110, hsa-miR-2115-3p, hsa-miR-212-3p, hsa-miR-214-3p, hsa-miR-214-5p, hsa-miR-215-5p, hsa-miR-216a-5p, hsa-miR-216b-5p, hsa-miR-217-5p, hsa-miR-218-5p, hsa-miR-219a-2-3p, hsa-miR-22-3p, hsa-miR-221-3p, hsa-miR-222-3p, hsa-miR-223-3p, hsa-miR-224-5p, hsa-miR-2276-5p, hsa-miR-23a-5p, hsa-miR-23b-3p, hsa-miR-23b-5p, hsa-miR-24-3p, hsa-miR-25-5p, hsa-miR-2681-3p, hsa-miR-2682-5p, hsa-miR-26a-5p,
hsa-miR-26b-5p, hsa-miR-27a-3p, hsa-miR-29a-3p, hsa-miR-29b-1-5p, hsa-miR-29b-3p, hsa-miR-29c-3p, hsa-miR-301a-3p, hsa-miR-301a-5p, hsa-miR-301b-5p, hsa-miR-302b-5p, hsa-miR-302c-5p, hsa-miR-302d-5p, hsa-miR-302f, hsa-miR-30a-3p, hsa-miR-30a-5p, hsa-miR-30b-3p, hsa-miR-30c-1-3p, hsa-miR-30c-2-3p, hsa-miR-3122, hsa-miR-3130-5p, hsa-miR-3133, hsa-miR-3137, hsa-miR-3138, hsa-miR-3141, hsa-miR-3150a-3p,
hsa-miR-3152-3p, hsa-miR-3153, hsa-miR-3159, hsa-miR-3160-3p, hsa-miR-3163, hsa-miR-3170, hsa-miR-3175, hsa-miR-3176, hsa-miR-3180, hsa-miR-3180-3p, hsa-miR-3190-5p, hsa-miR-3192-5p, hsa-miR-3196, hsa-miR-320a-3p, hsa-miR-320b, hsa-miR-320c, hsa-miR-320d, hsa-miR-323b-3p, hsa-miR-324-3p, hsa-miR-324-5p, hsa-miR-325, hsa-miR-326, hsa-miR-329-3p, hsa-miR-330-5p, hsa-miR-331-3p,
hsa-miR-335-3p, hsa-miR-335-5p, hsa-miR-339-5p, hsa-miR-340-5p, hsa-miR-342-3p, hsa-miR-342-5p, hsa-miR-34a-3p, hsa-miR-34a-5p, hsa-miR-34b-3p, hsa-miR-34b-5p, hsa-miR-34c-5p, hsa-miR-3606-3p, hsa-miR-3609, hsa-miR-3613-5p, hsa-miR-3614-3p, hsa-miR-3614-5p, hsa-miR-3616-3p, hsa-miR-3619-5p, hsa-miR-362-3p, hsa-miR-3662, hsa-miR-3663-3p, hsa-miR-3671, hsa-miR-3674, hsa-miR-3675-5p, hsa-miR-3681-5p,
hsa-miR-3685, hsa-miR-3688-5p, hsa-miR-3689a-3p, hsa-miR-3689b-3p, hsa-miR-3689c, hsa-miR-3689d, hsa-miR-3692-5p, hsa-miR-370-5p, hsa-miR-371a-5p, hsa-miR-371b-5p, hsa-miR-372-5p, hsa-miR-373-3p, hsa-miR-373-5p, hsa-miR-375-3p, hsa-miR-377-3p, hsa-miR-377-5p, hsa-miR-378a-3p, hsa-miR-383-3p, hsa-miR-384, hsa-miR-3909, hsa-miR-3911, hsa-miR-3913-5p, hsa-miR-3915, hsa-miR-3922-3p, hsa-miR-3922-5p,
hsa-miR-3924, hsa-miR-3926, hsa-miR-3928-3p, hsa-miR-3941, hsa-miR-3942-3p, hsa-miR-3973, hsa-miR-3978, hsa-miR-421, hsa-miR-422a, hsa-miR-423-3p, hsa-miR-424-5p, hsa-miR-4256, hsa-miR-4259, hsa-miR-4263, hsa-miR-4271, hsa-miR-4279, hsa-miR-4282, hsa-miR-4284, hsa-miR-4289, hsa-miR-4290, hsa-miR-4291, hsa-miR-4295, hsa-miR-4310, hsa-miR-4318, hsa-miR-4325,
hsa-miR-4326, hsa-miR-4426, hsa-miR-4429, hsa-miR-4436b-3p, hsa-miR-4437, hsa-miR-4438, hsa-miR-4446-5p, hsa-miR-4447, hsa-miR-4453, hsa-miR-4463, hsa-miR-4465, hsa-miR-4469, hsa-miR-4472, hsa-miR-4474-5p, hsa-miR-4476, hsa-miR-4482-5p, hsa-miR-4487, hsa-miR-4488, hsa-miR-4490, hsa-miR-4491, hsa-miR-4493, hsa-miR-449a, hsa-miR-449b-5p, hsa-miR-449c-5p, hsa-miR-450a-1-3p,
hsa-miR-450b-3p, hsa-miR-4511, hsa-miR-4519, hsa-miR-452-5p, hsa-miR-4525, hsa-miR-4528, hsa-miR-4534, hsa-miR-4538, hsa-miR-4632-5p, hsa-miR-4643, hsa-miR-4647, hsa-miR-4649-5p, hsa-miR-4651, hsa-miR-4652-5p, hsa-miR-4657, hsa-miR-4662b, hsa-miR-4664-5p, hsa-miR-4665-5p, hsa-miR-4666b, hsa-miR-4667-3p, hsa-miR-4667-5p, hsa-miR-4674, hsa-miR-4680-3p, hsa-miR-4689, hsa-miR-4693-3p,
hsa-miR-4693-5p, hsa-miR-4697-5p, hsa-miR-4700-5p, hsa-miR-4708-5p, hsa-miR-4709-5p, hsa-miR-4713-3p, hsa-miR-4714-5p, hsa-miR-4717-5p, hsa-miR-4722-3p, hsa-miR-4723-5p, hsa-miR-4724-5p, hsa-miR-4725-3p, hsa-miR-4726-3p, hsa-miR-4728-5p, hsa-miR-4731-5p, hsa-miR-4742-3p, hsa-miR-4750-3p, hsa-miR-4753-3p, hsa-miR-4753-5p, hsa-miR-4755-3p, hsa-miR-4755-5p, hsa-miR-4760-3p, hsa-miR-4761-5p, hsa-miR-4764-5p, hsa-miR-4770,
hsa-miR-4772-3p, hsa-miR-4775, hsa-miR-4779, hsa-miR-4786-5p, hsa-miR-4787-5p, hsa-miR-4789-3p, hsa-miR-4789-5p, hsa-miR-4796-3p, hsa-miR-4799-5p, hsa-miR-4802-5p, hsa-miR-483-3p, hsa-miR-484, hsa-miR-486-3p, hsa-miR-486-5p, hsa-miR-489-5p, hsa-miR-491-3p, hsa-miR-491-5p, hsa-miR-494-3p, hsa-miR-495-3p, hsa-miR-497-5p, hsa-miR-498-5p, hsa-miR-4999-3p, hsa-miR-5006-3p, hsa-miR-5006-5p, hsa-miR-500b-3p,
hsa-miR-501-3p, hsa-miR-5010-5p, hsa-miR-5011-3p, hsa-miR-5011-5p, hsa-miR-502-3p, hsa-miR-504-5p, hsa-miR-505-3p, hsa-miR-506-3p, hsa-miR-5089-3p, hsa-miR-5089-5p, hsa-miR-5091, hsa-miR-512-5p, hsa-miR-513a-3p, hsa-miR-513c-3p, hsa-miR-513c-5p, hsa-miR-514b-5p, hsa-miR-518a-5p, hsa-miR-5193, hsa-miR-5195-3p, hsa-miR-5196-3p, hsa-miR-5197-5p, hsa-miR-519a-3p, hsa-miR-519b-3p, hsa-miR-519c-3p, hsa-miR-519d-3p,
hsa-miR-519d-5p, hsa-miR-520c-3p, hsa-miR-520g-3p, hsa-miR-520h, hsa-miR-526b-3p, hsa-miR-527, hsa-miR-532-5p, hsa-miR-541-5p, hsa-miR-542-3p, hsa-miR-542-5p, hsa-miR-543, hsa-miR-544a, hsa-miR-545-5p, hsa-miR-548ac, hsa-miR-548ae-3p, hsa-miR-548ah-3p, hsa-miR-548ah-5p, hsa-miR-548aj-3p, hsa-miR-548am-3p, hsa-miR-548aq-3p, hsa-miR-548at-5p, hsa-miR-548av-5p, hsa-miR-548az-5p, hsa-miR-548bb-3p, hsa-miR-548c-3p,
hsa-miR-548d-3p, hsa-miR-548h-3p, hsa-miR-548j-3p, hsa-miR-548k, hsa-miR-548n, hsa-miR-548s, hsa-miR-548t-5p, hsa-miR-548v, hsa-miR-548x-3p, hsa-miR-548z, hsa-miR-550a-3-5p, hsa-miR-550a-5p, hsa-miR-550b-2-5p, hsa-miR-551b-5p, hsa-miR-5571-5p, hsa-miR-558, hsa-miR-5583-3p, hsa-miR-5587-3p, hsa-miR-5587-5p, hsa-miR-5589-5p, hsa-miR-561-5p, hsa-miR-5682, hsa-miR-5698, hsa-miR-570-3p, hsa-miR-571,
hsa-miR-5739, hsa-miR-574-3p, hsa-miR-576-5p, hsa-miR-578, hsa-miR-587, hsa-miR-589-3p, hsa-miR-590-3p, hsa-miR-590-5p, hsa-miR-595, hsa-miR-600, hsa-miR-603, hsa-miR-607, hsa-miR-608, hsa-miR-6083, hsa-miR-6086, hsa-miR-6088, hsa-miR-610, hsa-miR-6132, hsa-miR-615-3p, hsa-miR-615-5p, hsa-miR-616-5p, hsa-miR-619-5p, hsa-miR-621, hsa-miR-624-5p, hsa-miR-625-5p,
hsa-miR-627-3p, hsa-miR-633, hsa-miR-637, hsa-miR-638, hsa-miR-642a-5p, hsa-miR-644a, hsa-miR-646, hsa-miR-6501-3p, hsa-miR-6506-5p, hsa-miR-6507-3p, hsa-miR-6507-5p, hsa-miR-6511b-5p, hsa-miR-6513-3p, hsa-miR-6513-5p, hsa-miR-6515-3p, hsa-miR-655-5p, hsa-miR-660-3p, hsa-miR-661, hsa-miR-663a, hsa-miR-664a-3p, hsa-miR-670-3p, hsa-miR-6716-3p, hsa-miR-6727-3p, hsa-miR-6728-5p, hsa-miR-6729-5p,
hsa-miR-6731-5p, hsa-miR-6733-5p, hsa-miR-6735-5p, hsa-miR-6737-5p, hsa-miR-6739-5p, hsa-miR-6742-3p, hsa-miR-6742-5p, hsa-miR-6747-3p, hsa-miR-6747-5p, hsa-miR-6749-3p, hsa-miR-675-5p, hsa-miR-6751-5p, hsa-miR-6752-5p, hsa-miR-6753-3p, hsa-miR-6756-5p, hsa-miR-6757-3p, hsa-miR-6757-5p, hsa-miR-6761-5p, hsa-miR-6763-5p, hsa-miR-6766-5p, hsa-miR-6771-3p, hsa-miR-6777-5p, hsa-miR-6778-3p, hsa-miR-6779-5p, hsa-miR-6780a-5p,
hsa-miR-6780b-5p, hsa-miR-6782-3p, hsa-miR-6783-3p, hsa-miR-6785-5p, hsa-miR-6787-5p, hsa-miR-6788-5p, hsa-miR-6790-3p, hsa-miR-6791-3p, hsa-miR-6795-5p, hsa-miR-6799-5p, hsa-miR-6801-5p, hsa-miR-6802-3p, hsa-miR-6802-5p, hsa-miR-6803-5p, hsa-miR-6805-5p, hsa-miR-6809-3p, hsa-miR-6811-5p, hsa-miR-6812-5p, hsa-miR-6815-5p, hsa-miR-6816-5p, hsa-miR-6819-5p, hsa-miR-6821-3p, hsa-miR-6825-5p, hsa-miR-6827-5p, hsa-miR-6828-5p,
hsa-miR-6829-3p, hsa-miR-6835-5p, hsa-miR-6836-3p, hsa-miR-6836-5p, hsa-miR-6838-5p, hsa-miR-6842-5p, hsa-miR-6845-3p, hsa-miR-6846-5p, hsa-miR-6848-5p, hsa-miR-6849-3p, hsa-miR-6849-5p, hsa-miR-6851-5p, hsa-miR-6852-3p, hsa-miR-6852-5p, hsa-miR-6855-5p, hsa-miR-6858-5p, hsa-miR-6865-5p, hsa-miR-6868-5p, hsa-miR-6870-5p, hsa-miR-6871-3p, hsa-miR-6872-3p, hsa-miR-6876-5p, hsa-miR-6879-5p, hsa-miR-6882-5p, hsa-miR-6883-5p,
hsa-miR-6887-5p, hsa-miR-6889-5p, hsa-miR-6890-3p, hsa-miR-6892-3p, hsa-miR-6894-5p, hsa-miR-7-1-3p, hsa-miR-7-2-3p, hsa-miR-7106-5p, hsa-miR-7107-3p, hsa-miR-7109-5p, hsa-miR-7110-5p, hsa-miR-7111-5p, hsa-miR-7152-5p, hsa-miR-7154-3p, hsa-miR-7155-5p, hsa-miR-7157-5p, hsa-miR-744-5p, hsa-miR-759, hsa-miR-761, hsa-miR-765, hsa-miR-766-3p, hsa-miR-766-5p, hsa-miR-767-5p, hsa-miR-769-3p, hsa-miR-7704,
hsa-miR-7843-5p, hsa-miR-7847-3p, hsa-miR-7849-3p, hsa-miR-7853-5p, hsa-miR-7855-5p, hsa-miR-7977, hsa-miR-8054, hsa-miR-8060, hsa-miR-8064, hsa-miR-8076, hsa-miR-8082, hsa-miR-8085, hsa-miR-8089, hsa-miR-8485, hsa-miR-877-3p, hsa-miR-877-5p, hsa-miR-885-3p, hsa-miR-887-5p, hsa-miR-888-5p, hsa-miR-891a-3p, hsa-miR-892a, hsa-miR-892b, hsa-miR-9-5p, hsa-miR-922, hsa-miR-92a-2-5p,
hsa-miR-92a-3p, hsa-miR-93-3p, hsa-miR-93-5p, hsa-miR-935, hsa-miR-939-3p, hsa-miR-939-5p, hsa-miR-942-5p, hsa-miR-96-3p, hsa-miR-98-5p, hsa-miR-99a-5p, hsa-miR-99b-3p
